Organism: Homo sapiens
Source: Rat Genome Database disease ontology annotations
Evidence codes: IAGP association of genotype and phenotype

Genes annotated directly (1):
- PNPT1 (polyribonucleotide nucleotidyltransferase 1): IAGP from OMIM; IAGP from ClinVar PMID:23084291; IAGP from ClinVar PMID:24088041; 1 more

Disease: autosomal recessive nonsyndromic deafness 70
An autosomal recessive nonsyndromic deafness that has material basis in mutation in the PNPT1 gene on chromosome 2p16.
Identifier: DOID:0110521
Synonyms: autosomal recessive deafness 70; autosomal recessive deafness 70, with or without adult-onset neurodegeneration; AUTOSOMAL RECESSIVE NONSYNDROMIC HEARING LOSS 70; DFNB70
Parent terms: is a autosomal recessive nonsyndromic deafness
